autophagy: absent
Saccharomyces cerevisiae S288C, Saccharomyces Genome Database phenotype annotations

The delivery and degradation of autophagy markers to the vacuole via the autophagic pathway.

Child terms with annotated genes: autophagy: absent (sirolimus) (1)

Genes whose perturbation gives this phenotype (62):
- ARL1 (Arf family GTPase ARL1): null, homozygous diploid, nitrogen starvation | elevated temperature (37°C), autophagy is absent, as assayed by vacuolar processing of GFP-Atg8 PMID:27462928
- ATG1 (serine/threonine protein kinase ATG1): null, classical genetics, nitrogen starvation + 1 mM PMSF, autophagosomes not observed PMID:9190802; null, classical genetics, nitrogen starvation + 1 mM PMSF, autophagosomes not observed PMID:9224897; reduction of function, classical genetics, nitrogen starvation + 1 mM PMSF, autophagosomes not observed PMID:8224160; 5 more
- ATG10 (E2-like conjugating enzyme): null, classical genetics, nitrogen starvation + 1 mM PMSF, autophagosomes not observed PMID:10508157; reduction of function, classical genetics, nitrogen starvation + 1 mM PMSF, autophagosomes not observed PMID:8224160; null, classical genetics, nitrogen starvation, class I mutant where vacuolar delivery of GFP-Atg8 is largely or almost fully abolished PMID:31204567
- ATG11 (autophagy protein ATG11): null, classical genetics, complete block in selective autophagy, by measuring the maturation of Ape1p by proteolytic cleavage  PMID:35118068
- ATG12 (Atg12p): null, classical genetics, nitrogen starvation + 1 mM PMSF, autophagy assayed by delivery of cytoplasmic Pho8p to vacuole PMID:9759731; reduction of function, classical genetics, autophagy assayed by delivery of cytoplasmic Pho8p to vacuole PMID:9759731; reduction of function, classical genetics, nitrogen starvation + 1 mM PMSF, autophagosomes not observed PMID:8224160; 1 more
- ATG13 (serine/threonine protein kinase regulatory subunit ATG13): reduction of function, classical genetics, nitrogen starvation + 1 mM PMSF, autophagosomes not observed PMID:8224160; null, classical genetics, nitrogen starvation, class I mutant where vacuolar delivery of GFP-Atg8 is largely or almost fully abolished; similar res PMID:31204567
- ATG14 (Atg14p): null, classical genetics, nitrogen starvation + 1 mM PMSF, autophagosomes not observed PMID:9712845; reduction of function, classical genetics, nitrogen starvation + 1 mM PMSF, autophagosomes not observed PMID:9712845; reduction of function, classical genetics, nitrogen starvation + 1 mM PMSF, autophagosomes not observed PMID:8224160; 3 more
- ATG16 (Atg16p): null, classical genetics, nitrogen starvation + 1 mM PMSF, autophagosomes not observed PMID:10406794; reduction of function, classical genetics, nitrogen starvation + 1 mM PMSF, autophagosomes not observed PMID:8224160; reduction of function, classical genetics, nitrogen starvation + 1 mM PMSF, autophagosomes not observed PMID:8663607; 2 more
- ATG17 (protein kinase regulatory subunit ATG17): null, classical genetics, nitrogen starvation + 1 mM PMSF, autophagosomes not observed PMID:15743910; null, classical genetics, nitrogen starvation, autophagy assayed by delivery of cytoplasmic Pho8p to vacuole PMID:15901835
- ATG18 (phosphoinositide binding protein ATG18): null, classical genetics, nitrogen starvation + 1 mM PMSF, autophagosomes not observed PMID:11707261; null, classical genetics, nitrogen starvation, autophagy assayed by delivery of cytoplasmic Pho8p to vacuole PMID:11739783; null, classical genetics, nitrogen starvation, autophagy assayed by delivery of cytoplasmic Pho8p to vacuole PMID:15103325; 2 more
- ATG2 (Atg2p): reduction of function, classical genetics, nitrogen starvation + 1 mM PMSF, autophagosomes not observed PMID:8224160; null, classical genetics, nitrogen starvation + 1 mM PMSF, autophagosomes not observed PMID:11675007; null, classical genetics, nitrogen starvation + 1 mM PMSF, autophagosomes not observed PMID:11382761; 1 more
- ATG21 (Atg21p): null, classical genetics, nitrogen starvation, class I mutant where vacuolar delivery of GFP-Atg8 is largely or almost fully abolished; similar res PMID:31204567
- ATG29 (Atg29p): null, classical genetics, nitrogen starvation, autophagy assayed by delivery of cytoplasmic Pho8p to vacuole PMID:16289106; null, classical genetics, nitrogen starvation + 1 mM PMSF, autophagosomes not observed PMID:16289106
- ATG3 (Atg3p): null, classical genetics, nitrogen starvation + 1 mM PMSF, autophagosomes not observed PMID:9023185; reduction of function, classical genetics, nitrogen starvation + 1 mM PMSF, autophagosomes not observed PMID:9023185; reduction of function, classical genetics, nitrogen starvation + 1 mM PMSF, autophagosomes not observed PMID:8224160; 3 more
- ATG31 (Atg31p): null, classical genetics, nitrogen starvation, autophagy assayed by delivery of cytoplasmic Pho8p to vacuole PMID:17362880; null, classical genetics, nitrogen starvation + 1 mM PMSF, autophagosomes not observed PMID:17362880
- ATG4 (cysteine protease ATG4): null, classical genetics, nitrogen starvation + 1 mM PMSF, autophagosomes not observed PMID:9649430; reduction of function, classical genetics, nitrogen starvation + 1 mM PMSF, autophagosomes not observed PMID:9649430; reduction of function, classical genetics, nitrogen starvation + 1 mM PMSF, autophagosomes not observed PMID:8224160; 6 more
- ATG5 (Atg5p): reduction of function, classical genetics, nitrogen starvation + 1 mM PMSF, autophagosomes not observed PMID:9759731; reduction of function, classical genetics, nitrogen starvation + 1 mM PMSF, autophagosomes not observed PMID:8224160; null, classical genetics, nitrogen starvation, class I mutant where vacuolar delivery of GFP-Atg8 is largely or almost fully abolished PMID:31204567; 1 more
- ATG7 (Atg7p): reduction of function, classical genetics, nitrogen starvation + 1 mM PMSF, autophagosomes not observed PMID:10233150; reduction of function, classical genetics, nitrogen starvation + 1 mM PMSF, autophagosomes not observed PMID:8224160; reduction of function, classical genetics, nitrogen starvation + 1 mM PMSF, autophagosomes not observed PMID:12965207; 1 more
- ATG8 (ubiquitin-like protein ATG8): null, classical genetics, nitrogen starvation + 1 mM PMSF, autophagosomes not observed PMID:9649430; reduction of function, classical genetics, nitrogen starvation + 1 mM PMSF, autophagosomes not observed PMID:8224160; reduction of function, classical genetics, nitrogen starvation + 1 mM PMSF, autophagosomes not observed PMID:8663607
- ATG9 (autophagy protein ATG9): null, classical genetics, nitrogen starvation + 1 mM PMSF, autophagosomes not observed PMID:10735854; reduction of function, classical genetics, nitrogen starvation + 1 mM PMSF, autophagosomes not observed PMID:8224160; reduction of function, classical genetics, nitrogen starvation + 1 mM PMSF, autophagosomes not observed PMID:8663607; 3 more
- AUR1 (inositol phosphorylceramide synthase): conditional, classical genetics, nitrogen starvation | elevated temperature (37°C), vacuolar processing of GFP-Atg8 is blocked in amino acid starved cells PMID:37349354
- CCL1 (TFIIH complex kinase subunit CCL1): conditional, classical genetics, nitrogen starvation | elevated temperature (39°C), severe defect in transport of GFP-ATG8 to the vacuole and defective processing of both GFP-Atg8 and  PMID:26567215; repressible, classical genetics, nitrogen starvation, block in autophagy indicated by defective delivery of pho8Δ60 to the vacuole PMID:26567215
- CCZ1 (Ccz1p): null, classical genetics, autophagy assayed by delivery of cytoplasmic Pho8p to vacuole; cvt pathway is also blocked PMID:19793921
- CSG2 (mannosylinositol phosphorylceramide synthase regulatory subunit): null, classical genetics, glucose starvation, vacuolar processing of GFP-Atg8 is absent in glucose-starved cells, indicating an essential role for PMID:37349354; null, classical genetics, nitrogen starvation, vacuolar processing of GFP-Atg8, degradation of GFP-50Q (50 poly-glutamine), vacuolar transport of R PMID:37349354; null, classical genetics, nitrogen starvation, vacuolar processing of GFP-Atg8 is absent in amino acid starved cells, indicating an essential role  PMID:37349354
- FRQ1 (frequenin): conditional, classical genetics, elevated temperature (37°C), autophagy assayed by vacuolar processing of autophagosome-associated GFP-Atg8 PMID:22977244
- KIN28 (TFIIH complex serine/threonine-protein kinase subunit KIN28): repressible, classical genetics, nitrogen starvation, block in autophagy indicated by defective delivery of pho8Δ60 to the vacuole PMID:26567215
- LIP1 (sphingosine N-acyltransferase subunit LIP1): conditional, classical genetics, nitrogen starvation | elevated temperature (37°C), vacuolar processing of GFP-Atg8 is blocked in amino acid starved cells PMID:37349354
- MON1 (guanine nucleotide exchange factor MON1): null, classical genetics, autophagy assayed by delivery of cytoplasmic Pho8p to vacuole; cvt pathway is also blocked PMID:19793921
- NCR1 (sphingolipid transporter): null, classical genetics, post-diauxic shift, autophagy is absent in respiratory cells (post-diauxic shift); assayed by vacuolar processing of GFP PMID:37047194
- PEP12 (SNAP receptor PEP12): null, classical genetics, autophagy assayed by delivery of cytoplasmic Pho8p to vacuole; cvt pathway is also blocked PMID:19793921
- PEP3 (tethering complex subunit PEP3): null, classical genetics, nitrogen starvation, blockage of autophagy, assayed by monitoring defects in vacuolar processing of autophagic substrate  PMID:32693712
- PEP4 (proteinase A): null, classical genetics, autophagy assayed by delivery of cytoplasmic Pho8p to vacuole; cvt pathway is also blocked PMID:19793921
- PEP5 (tethering complex subunit PEP5): null, classical genetics, nitrogen starvation, blockage of autophagy, assayed by defects in vacuolar processing of autophagic substrate GFP-Atg8 PMID:32693712
- PIK1 (1-phosphatidylinositol 4-kinase): conditional, classical genetics, elevated temperature (37°C), autophagy assayed by vacuolar processing of autophagosome-associated GFP-Atg8 PMID:22977244
- RAS2 (Ras family GTPase RAS2): activation, classical genetics, nitrogen starvation, essentially a complete block in autophagy; assayed by delivery of cytoplasmic Pho8p to vacuole PMID:15016820
- SAC1 (phosphatidylinositol-3-phosphatase SAC1): null, classical genetics, nitrogen starvation, complete blockage of autophagy, assayed by monitoring defects in vacuolar processing of autophagic s PMID:32693712
- SEC10 (exocyst subunit SEC10): conditional, classical genetics, nitrogen starvation | elevated temperature (37°C), block in autophagy based on a lack of accumulation of free GFP in cells expressing GFP-Atg8 after tr PMID:31103773
- SEC12 (Sar family guanine nucleotide exchange factor SEC12): conditional, classical genetics, nitrogen starvation | elevated temperature (37°C), autophagosomes are not observed and truncated cytoplasmic Pho8p is not delivered to the vacuole PMID:15004240
- SEC14 (phosphatidylinositol/phosphatidylcholine transfer protein SEC14): conditional, classical genetics, elevated temperature (37°C), autophagy assayed by vacuolar processing of autophagosome-associated GFP-Atg8 PMID:22977244
- SEC3 (GTP-Rho binding exocyst subunit SEC3): conditional, classical genetics, nitrogen starvation | elevated temperature (37°C), block in autophagy based on a lack of accumulation of free GFP in cells expressing GFP-Atg8 after tr PMID:31103773
- SEC31 (Sec31p): reduction of function, classical genetics, nitrogen starvation, complete blockage of autophagy, assayed by monitoring defects in vacuolar processing of autophagic s PMID:32693712
- SEC5 (exocyst subunit SEC5): conditional, classical genetics, nitrogen starvation | elevated temperature (37°C), block in autophagy based on a lack of accumulation of free GFP in cells expressing GFP-Atg8 after tr PMID:31103773
- SEC6 (SNARE-binding exocyst subunit SEC6): conditional, classical genetics, nitrogen starvation | elevated temperature (37°C), block in autophagy based on a lack of accumulation of free GFP in cells expressing GFP-Atg8 after tr PMID:31103773
- SEC7 (Arf family guanine nucleotide exchange factor SEC7): conditional, classical genetics, nitrogen starvation | elevated temperature (37°C), autophagosomes not observed PMID:15004240
- SEC8 (exocyst subunit SEC8): conditional, classical genetics, nitrogen starvation | elevated temperature (37°C), block in autophagy based on a lack of accumulation of free GFP in cells expressing GFP-Atg8 after tr PMID:31103773
- SHP1 (protein phosphatase regulator SHP1): null, classical genetics, nitrogen starvation + 1 mM PMSF, autophagosome accumulation in the vacuole not observed PMID:20855502
- SNX4 (Snx4p): reduction of function, classical genetics, nitrogen starvation + 1 mM PMSF, autophagosomes not observed PMID:8663607
- TFB3 (TFIIH/NER complex subunit TFB3): conditional, classical genetics, nitrogen starvation | elevated temperature, severe defect in transport of GFP-ATG8 to the vacuole and defective processing of both GFP-Atg8 and  PMID:26567215; repressible, classical genetics, nitrogen starvation, block in autophagy indicated by defective delivery of pho8Δ60 to the vacuole PMID:26567215
- TPK1 (cAMP-dependent protein kinase catalytic subunit TPK1): overexpression, classical genetics PMID:15016820
- TRS130 (transport protein particle complex II subunit TRS130): conditional, classical genetics, elevated temperature (37°C) PMID:23078654
- TRS23 (TRAPP subunit TRS23): conditional, classical genetics, permissive temperature (26°C), decrease in cell viability during nitrogen starvation, defective in processing of GFP-Atg8 to GFP, ∼ PMID:31794024
- TRS85 (Trs85p): null, classical genetics, nonspecific autophagy is blocked PMID:16874038; null, classical genetics, autophagy assayed by delivery of cytoplasmic Pho8p to vacuole; cvt pathway is also blocked PMID:19793921
- VAM7 (Vam7p): null, classical genetics, autophagy assayed by delivery of cytoplasmic Pho8p to vacuole; cvt pathway is also blocked PMID:19793921
- VPS15 (ubiquitin-binding serine/threonine protein kinase VPS15): null, classical genetics, nitrogen starvation, autophagy assayed by delivery of cytoplasmic Pho8p to vacuole PMID:11157979; null, classical genetics PMID:18533003; reduction of function, classical genetics PMID:18533003; 1 more
- VPS16 (tethering complex subunit VPS16): null, classical genetics, nitrogen starvation, blockage of autophagy, assayed by defects in vacuolar processing of autophagic substrate GFP-Atg8 PMID:32693712
- VPS30 (beclin 1): null, classical genetics, nitrogen starvation + 1 mM PMSF, autophagosomes not observed PMID:9712845; reduction of function, classical genetics, nitrogen starvation + 1 mM PMSF, autophagosomes not observed PMID:9712845; reduction of function, classical genetics, nitrogen starvation + 1 mM PMSF, autophagosomes not observed PMID:8224160; 3 more
- VPS33 (tethering complex ATP-binding subunit VPS33): null, classical genetics, nitrogen starvation, blockage of autophagy, assayed by defects in vacuolar processing of autophagic substrate GFP-Atg8 PMID:32693712
- VPS34 (phosphatidylinositol 3-kinase VPS34): null, classical genetics, nitrogen starvation, autophagy assayed by delivery of cytoplasmic Pho8p to vacuole PMID:11157979; null, classical genetics PMID:18533003; reduction of function, classical genetics PMID:18533003; 1 more
- VPS41 (Vps41p): null, classical genetics, autophagy assayed by delivery of cytoplasmic Pho8p to vacuole; cvt pathway is also blocked PMID:19793921
- YPT1 (Rab family GTPase YPT1): conditional, classical genetics, elevated temperature (37°C) PMID:20375281
- YPT6 (Rab family GTPase YPT6): null, homozygous diploid, nitrogen starvation | elevated temperature (37°C), autophagy is absent, as assayed by vacuolar processing of GFP-Atg8 PMID:27462928
- YPT7 (Rab family GTPase YPT7): null, classical genetics, autophagy assayed by delivery of cytoplasmic Pho8p to vacuole; cvt pathway is also blocked PMID:19793921; null, classical genetics, nitrogen starvation, blockage of autophagy, assayed by defects in vacuolar processing of autophagic substrate GFP-Atg8 PMID:32693712
